GO term: viral RNA genome replication
Species: Homo sapiens
Database: Gene Ontology annotations
Description: The replication of a viral RNA genome.
Identifier: GO:0039694
Parent terms: is a viral genome replication; is a RNA biosynthetic process
Child terms with annotated genes: single stranded viral RNA replication via double stranded DNA intermediate (1)
Aspect: biological process
Evidence codes: IDA direct assay; IEA electronic annotation

Genes annotated directly (3):
- PCBP1 (poly(rC) binding protein 1): involved in, IDA PMID:12414943; IEA
- PCBP2 (poly(rC) binding protein 2): involved in, IDA PMID:12414943; IEA
- PCBP3 (poly(rC) binding protein 3): involved in, IEA

Further genes annotated to more specific terms (1):
SMARCB1
